L-cysteine desulfurase complex
Homo sapiens, Enrichr library Jensen COMPARTMENTS

Set type: proteins located in a subcellular compartment
Resource: http://compartments.jensenlab.org/

Genes (126):
RSPO1, ROBO2, TRMU, MRRF, SPIB, SUFU, ALCAM, CCL27, FAM3B, YBX3, XDH, JAZF1, WNT3A, HSCB, CTDSPL, FDPS, ASZ1, BMI1, BLTP1, BTNL2, FDXR, TDG, SCLY, FDX1, ACSS2,
GPA33, SELENOS, DCLK1, EPB41, ISCU, CHRDL2, NUBP2, LYRM4, RSPO2, PHLDA1, CLPX, FXN, CTNNB1, SOX9, ISCA2, FES, LRIG1, IBA57, CTTNBP2, WWC1, XK, MUC2, LANCL2, CAMLG, FLVCR1,
SLC25A37, NIT1, SLC25A28, YBX1, RIPK2, NOTCH1, MOCOS, KAT14, COQ2, MYD88, OLFM4, ASRGL1, FECH, ADSL, ACTB, ABCB7, BRF1, NEUROG3, EREG, EGFR, VIL1, POU5F1, PEG10, AXIN2, HSA-MIR-210-3P,
C11orf58, MRAS, PAPOLG, NUBP1, IL37, RPE65, MAPK8, AMER1, IL22, SEPHS1, NFS1, LGR5, ROBO1, GFRA1, ISCA1, TST, NAT9, MOCS3, STAG1, MPST, SLIT2, SULF1, HOPX, TXN, GBE1,
NKX6-1, ATOH1, SNAI1, TNFSF13B, SOX2, ASCL2, LDB1, GLRX3, SLC5A6, ACO1, FXYD5, EPHA5, PTK7, PSAT1, LGALS4, GADD45B, PORCN, HDX, RREB1, EXTL3, NFU1, YAP1, CDX1, MSI1, MOCS2,
NIFK
